Organism: Homo sapiens
Source: Gene Ontology annotations
Aspect: biological process
Evidence codes: IDA direct assay; IEA electronic annotation; IMP mutant phenotype; ISS sequence or structural similarity; NAS non-traceable author statement; TAS traceable author statement

Genes annotated directly (35):
- ACE2 (angiotensin converting enzyme 2): involved in, TAS PMID:15165741; IDA PMID:16051304; NAS PMID:30102747; IDA in interaction with taxon 2697049 PMID:32221306; 8 more
- AGTR1 (angiotensin II receptor type 1): involved in, IDA in interaction with taxon 2697049 PMID:33713620
- AVP (arginine vasopressin): involved in, IDA PMID:33713620
- AVPR1B (arginine vasopressin receptor 1B): involved in, IDA in interaction with taxon 2697049 PMID:33713620
- AXL (AXL receptor tyrosine kinase): involved in, IMP PMID:21047970
- CBL (Cbl proto-oncogene): involved in, TAS
- CD209 (CD209 molecule): involved in, IDA PMID:24623090
- CD4 (CD4 molecule): involved in, IDA PMID:9641677
- CLEC4G (C-type lectin domain family 4 member G): involved in, IDA PMID:16051304; IDA PMID:24623090
- CLEC4M (C-type lectin domain family 4 member M): involved in, IDA PMID:15479853; IDA PMID:24623090; IDA PMID:32766577
- CR2 (complement C3d receptor 2): involved in, IDA PMID:3036369; IEA
- CTSL (cathepsin L): involved in, IDA PMID:16339146; IDA PMID:18562523; IDA PMID:26953343; IDA in interaction with taxon 2697049 PMID:32855215
- DPP4 (dipeptidyl peptidase 4): involved in, NAS PMID:23831647; NAS PMID:32203189
- EPS15 (epidermal growth factor receptor pathway substrate 15): involved in, IMP PMID:20202662
- GAS6 (growth arrest specific 6): involved in, IDA PMID:21501828
- GPR15 (G protein-coupled receptor 15): involved in, IDA PMID:15650194
- GRK2 (G protein-coupled receptor kinase 2): involved in, IMP PMID:23029581
- HYAL2 (hyaluronidase 2): involved in, ISS
- INSR (insulin receptor): involved in, IMP PMID:17001305
- ITCH (itchy E3 ubiquitin protein ligase): involved in, TAS PMID:12450395; IEA
- ITGAV (integrin subunit alpha V): involved in, TAS PMID:10570297; IMP (has input ITGB3) in interaction with taxon 37296 PMID:25063885
- ITGB3 (integrin subunit beta 3): involved in, IMP (has input ITGAV) in interaction with taxon 37296 PMID:25063885
- MYH10 (myosin heavy chain 10): involved in, IDA PMID:25428876
- MYH9 (myosin heavy chain 9): involved in, IDA PMID:20944748
- NECTIN1 (nectin cell adhesion molecule 1): involved in, NAS PMID:12885915; IDA PMID:22146396; IDA PMID:25231300; IDA PMID:28542478; 1 more
- NPC1 (NPC intracellular cholesterol transporter 1): involved in, IMP PMID:21866101; IMP PMID:21866103; IEA
- NRP1 (neuropilin 1): involved in, IDA in interaction with taxon 2697049 PMID:33000221; IDA in interaction with taxon 2697049 PMID:33082294
- PHB1 (prohibitin 1): involved in, ISS; IEA
- SLC3A2 (solute carrier family 3 member 2): involved in, IMP PMID:30341327
- SMPD1 (sphingomyelin phosphodiesterase 1): involved in, IDA PMID:22573858
- SRC (SRC proto-oncogene, non-receptor tyrosine kinase): involved in, TAS
- VAMP8 (vesicle associated membrane protein 8): acts upstream of or within, IMP PMID:24550300
- WWP1 (WW domain containing E3 ubiquitin protein ligase 1): involved in, TAS PMID:12450395; IEA
- WWP2 (WW domain containing E3 ubiquitin protein ligase 2): involved in, TAS PMID:12450395; IEA
- ZNF639 (zinc finger protein 639): involved in, IDA in interaction with taxon 11786 PMID:20484494

Genes annotated directly: involved in, IEA (27):
BSG, CCR5, CD55, CD81, CLDN1, CLDN6, CLDN9, CLEC5A, CTSB, CXCR4, DAG1, HAVCR1, ILF3, LRP1, LRP4, NECTIN2, NECTIN3, NECTIN4, PLSCR1, PVR, SIVA1, SLAMF1, SLC20A2, SLC7A1, TYRO3,
VLDLR, XPR1

Shown not to apply (1):
- LAMP3 (lysosome associated membrane protein 3): involved in, IMP in interaction with taxon 137578 PMID:21810281

Further genes annotated to more specific terms (8):
CAV1, CAV2, JPT2, PIKFYVE, RNASEK, SIGLEC1, TPCN1, TPCN2

GO term: symbiont entry into host cell
The process by which a symbiont breaches the plasma membrane or cell envelope and enters the host cell. The process ends when the symbiont or its genome is released into the host cell.
Identifier: GO:0046718
Parent terms: is a symbiont entry into host; part of viral life cycle
Child terms with annotated genes: receptor-mediated endocytosis of virus by host cell (11); endocytosis involved in viral entry into host cell (13); entry into host cell by a symbiont-containing vacuole (1)
